Organism: Mus musculus
Source: miEAA, GO Annotations indirect mature

microRNAs (55):
mmu-miR-206-3p, mmu-miR-380-3p, mmu-miR-223-3p, mmu-miR-340-5p, mmu-miR-758-3p, mmu-miR-186-5p, mmu-miR-34a-3p, mmu-miR-219a-5p, mmu-miR-450a-5p, mmu-miR-324-3p, mmu-miR-466f-3p, mmu-miR-149-5p, mmu-miR-467f, mmu-miR-146b-5p, mmu-miR-3971, mmu-miR-680, mmu-miR-541-5p, mmu-miR-669f-3p, mmu-miR-344d-3p, mmu-miR-200a-3p, mmu-miR-1a-3p, mmu-miR-20a-5p, mmu-miR-5046, mmu-miR-15a-5p, mmu-miR-425-5p,
mmu-miR-466l-3p, mmu-miR-137-3p, mmu-miR-34b-5p, mmu-miR-106b-5p, mmu-miR-103-3p, mmu-miR-34c-5p, mmu-miR-301b-3p, mmu-miR-7b-5p, mmu-miR-146a-5p, mmu-miR-128-3p, mmu-miR-203-5p, mmu-miR-24-3p, mmu-miR-139-5p, mmu-miR-23b-3p, mmu-miR-185-5p, mmu-miR-362-5p, mmu-miR-434-3p, mmu-miR-495-3p, mmu-miR-9-5p, mmu-miR-1192, mmu-miR-129-5p, mmu-miR-146a-3p, mmu-miR-17-5p, mmu-miR-34a-5p, mmu-miR-690,
mmu-miR-344e-3p, mmu-miR-410-3p, mmu-let-7d-5p, mmu-miR-181a-5p, mmu-miR-124-3p

microRNA set: negative regulation of oligodendrocyte differentiation (GO:0048715)
